Organism: Homo sapiens
Source: Probes & Drugs

Targets (4):
- GSTA1 (glutathione S-transferase alpha 1): biochemical pActivity 6.08
- GSTM1 (glutathione S-transferase mu 1): biochemical pActivity 5.7
- GSTM2 (glutathione S-transferase mu 2): biochemical pActivity 4.44
- GSTP1 (glutathione S-transferase pi 1): biochemical pActivity 5.0

Compound: PD086266
